Organism: Homo sapiens
Source: ChEA3 tissue library, other lower GI
Content: genes co-expressed with the factor in samples of this tissue

Co-expressed genes (300):
TM9SF2, PPP4R3A, PUM2, PPP4R3B, TRAPPC8, USP12, PDCD6IP, CD46, ZNF664, CD2AP, VPS36, PICALM, PTBP3, ABCB10, DDX3X, KCTD9, SACM1L, CD164, YWHAZ, NCKAP1, PHF10, PPM1A, VAPA, CDKN1B, KCTD3,
IPO8, EGLN1, IREB2, HECA, DPP8, SLC25A46, G3BP2, RABGGTB, TWF1, KDM7A, C2CD5, ZNF700, CREBZF, FBXW2, C1GALT1, TOMM70, RAB14, CHUK, LMBRD1, FBXL3, IPMK, CNOT6L, GRSF1, EDEM3, YES1,
MARCHF6, LEMD3, UBA5, KIF5B, UBL3, PPP3R1, TMEM181, SERINC1, ITPRID2, ATL2, SCYL2, STXBP3, RRAS2, MBTD1, SH3GLB1, PLPP6, HNRNPH2, PPTC7, PJA2, BTBD1, CPOX, CNOT6, UBQLN1, ABCD3, TTC13,
SNX2, SLC25A24, NPEPPS, ETV3, FAR1, CPNE3, AP1G1, PAFAH1B1, CAPN7, SOS1, PRDM10, DDHD2, NUDT12, CH17-258A22.4, PPP3CB, LMBRD2, TBK1, ZC3H7A, FAM8A1, PAIP1, MTM1, MTUS1, ABHD13, DCK, AGPS,
EFR3A, STRN, FMO4, GPD2, BROX, UBE4A, FCHO2, OPA1, UBE2J1, UHMK1, USO1, FEM1B, AP1AR, DLD, BNIP2, RAB10, NRAS, TNKS2, SOCS6, SESN1, MYSM1, GDI2, SLC35A1, SNX14, PLEKHF2,
RNF11, NAPEPLD, CCDC50, SP1, AGL, KDM3A, YTHDC2, CPD, CDK8, TMED7, RCOR3, PRPF39, ARHGAP12, OSBPL11, FBXO11, SHLD2, IBTK, CCDC47, FMR1, WAC, ZFP62, FASTKD1, ZNRF2, CASP3, SMIM15,
NUP50, UBP1, FNBP1L, EIF5, PKN2, NEK7, CLCN3, VPS54, PCMTD1, BRWD3, BIRC2, ZNF12, HS2ST1, WWP1, UBE2D3, CAB39, ZNF24, RMND5A, LAMTOR3, COPB1, PCGF5, ZDHHC6, FBXO3, ZNF655, FAM111A,
NT5C3A, RAP1A, PRKAA1, AGO4, CREBL2, ZC3H11A, SPAST, GABPA, CUL3, LIG4, BIVM-ERCC5, MFSD8, MAP3K2, USP33, ACTR3, ARF6, APAF1, ABHD17B, SLC35A5, SCARB2, NDFIP2, GALNT1, UBA3, FAM20B, PPP2R2A,
CMPK1, WDR26, MEGF9, GNA13, GMCL1, PIK3CB, ZNG1A, GFPT1, AFF1, KBTBD2, AP5M1, PPP1R15B, ZNF33A, RBL2, RBM27, COX11, CERT1, DLG1, SGMS1, RNF139, CANX, EXOC8, PAXBP1, ITCH, SRP9,
CAMK2D, DCUN1D1, KLF3, MARCHF5, CUL2, SUCO, ZC3H12C, SLC30A9, FBXO28, CLDN12, DENND11, CALM2, CSDE1, ETNK1, EIF2A, CEPT1, CNOT8, RAB1A, PAN3, FOXJ3, INSIG2, CMTR2, ENPP4, TENT2, DCLRE1A,
MAN1A1, CDC50A, FOXN2, TBC1D9, ZMYND11, PPP1R21, RAP2A, SUCLA2, DLAT, FHIP2A, SMAD4, NECAP1, SEL1L, ABI1, TDRD7, AZIN1, RHOT1, LANCL1, ZBTB34, MARCHF7, POLR2B, KLHL12, NAA30, MFN1, IARS2,
SRSF1, TBC1D23, CPEB3, MIER3, PELI2, YOD1, PNRC2, RELCH, USPL1, PDP1, ATP11B, SF3B1, ZFAND5, SLC35D1, UBTD2, IFNGR1, CAPZA1, PTP4A1, FBXO30, DHX15, ZNF224, PON2, MFSD1, OGA, TMED2

Transcription factor: ELF1 (E74 like ETS transcription factor 1)
